# chiasma assembly

Organism: Rattus norvegicus
Source: Gene Ontology annotations
Aspect: biological process
Evidence codes: IBA biological aspect of ancestor; IEA electronic annotation; ISO sequence orthology

The cell cycle process in which a connection between chromatids assembles, indicating where an exchange of homologous segments has taken place by the crossing-over of non-sister chromatids.

Genes annotated directly (9):
- Brip1 (BRCA1 interacting DNA helicase 1): acts upstream of or within, ISO
- Ccnb1ip1 (cyclin B1 interacting protein 1): acts upstream of or within, ISO | involved in, ISO
- Msh5 (mutS homolog 5): involved in, IBA
- Rnf212 (ring finger protein 212): involved in, ISO
- Rnf212b (ring finger protein 212B): involved in, IEA; ISO
- Sycp1 (synaptonemal complex protein 1): acts upstream of or within, ISO | involved in, IBA
- Sycp3 (synaptonemal complex protein 3): acts upstream of or within, ISO | involved in, ISO
- Tex11 (testis expressed 11): acts upstream of or within, ISO
- Ube2b (ubiquitin-conjugating enzyme E2B): acts upstream of or within, ISO

Identifier: GO:0051026
Parent terms: is a cellular component assembly; is a meiotic cell cycle process; part of homologous chromosome pairing at meiosis; part of reciprocal meiotic recombination
